Organism: Homo sapiens
Source: Rat Genome Database disease ontology annotations
Evidence codes: IAGP association of genotype and phenotype; ISS sequence or structural similarity

Genes annotated directly (1):
- NOTCH3 (notch receptor 3): IAGP from ClinVar; IAGP from OMIM; IAGP from ClinVar PMID:10802804; 30 more

Disease: autosomal dominant cerebral arteriopathy with subcortical infarcts and leukoencephalopathy 1
A CADASIL characterized by migraine, strokes, and white matter lesions that has material basis in heterozygous mutation in the NOTCH3 gene on chromosome 19p13.
Identifier: DOID:0111035
Synonyms: autosomal dominant cerebral arteriopathy with subcortical infarcts and leukoencephalopathy type 1; CADASIL 1; CADASIL1; cerebral arteriopathy with subcortical infarcts and leukoencephalopathy 1; hereditary dementia, multi-infarct type
Parent terms: is a autosomal dominant disease; is a CADASIL
